Organism: Homo sapiens
Source: Enrichr library Rummagene signatures
Set type: gene sets mined from supplementary tables of open-access papers
Resource: https://rummagene.com/

Labelled up (82):
- MRPS25 (mitochondrial ribosomal protein S25)
- TIAL1 (TIA1 cytotoxic granule associated RNA binding protein like 1)
- TOP2A (DNA topoisomerase II alpha)
- FAM131B (family with sequence similarity 131 member B)
- MFRP (membrane frizzled-related protein)
- KCTD11 (potassium channel tetramerization domain containing 11)
- SGSM1 (small G protein signaling modulator 1)
- ATP6V1C2 (ATPase H+ transporting V1 subunit C2)
- BRSK1 (BR serine/threonine kinase 1)
- IGFBP4 (insulin like growth factor binding protein 4)
- KCNJ5 (potassium inwardly rectifying channel subfamily J member 5)
- PPFIA3 (PPFI scaffold protein A3)
- PLAGL2 (PLAG1 like zinc finger 2)
- MBD2 (methyl-CpG binding domain protein 2)
- PCYT1B (phosphate cytidylyltransferase 1B, choline)
- HPCAL4 (hippocalcin like 4)
- EDNRB (endothelin receptor type B)
- SASH1 (SAM and SH3 domain containing 1)
- ASIC2 (acid sensing ion channel subunit 2)
- ATXN7L3 (ataxin 7 like 3)
- AKAP6 (A-kinase anchoring protein 6)
- BTBD1 (BTB domain containing 1)
- SLC22A3 (solute carrier family 22 member 3)
- LRP6 (LDL receptor related protein 6)
- PEAK1 (pseudopodium enriched atypical kinase 1)
- ATF7 (activating transcription factor 7)
- COXFA4L2 (cytochrome c oxidase hypoxia associated subunit FA4L2)
- RPS29 (ribosomal protein S29)
- BCL2L1 (BCL2 like 1)
- PREB (prolactin regulatory element binding)
- HS6ST3 (heparan sulfate 6-O-sulfotransferase 3)
- CORO1C (coronin 1C)
- AQP1 (aquaporin 1 (Colton blood group))
- GLS (glutaminase)
- SLC35E3 (solute carrier family 35 member E3)
- PPP3CA (protein phosphatase 3 catalytic subunit alpha)
- GPR180 (G protein-coupled receptor 180)
- UBE2D3 (ubiquitin conjugating enzyme E2 D3)
- ALAD (aminolevulinate dehydratase)
- LRAT (lecithin retinol acyltransferase)
- DCP1A (decapping mRNA 1A)
- NLK (nemo like kinase)
- AFF3 (ALF transcription elongation factor 3)
- CCDC88B (coiled-coil and HOOK domain protein 88B)
- ACTR1A (actin related protein 1A)
- PIK3R1 (phosphoinositide-3-kinase regulatory subunit 1)
- IQSEC2 (IQ motif and Sec7 domain ArfGEF 2)
- STX2 (syntaxin 2)
- SLC11A2 (solute carrier family 11 member 2)
- ZBTB40 (zinc finger and BTB domain containing 40)
- CDK12 (cyclin dependent kinase 12)
- RUNX2 (RUNX family transcription factor 2)
- C1QTNF5 (C1q and TNF related 5)
- COPS2 (COP9 signalosome subunit 2)
- PTPRM (protein tyrosine phosphatase receptor type M)
- COA3 (cytochrome c oxidase assembly factor 3)
- GABBR2 (gamma-aminobutyric acid type B receptor subunit 2)
- UBE2J1 (ubiquitin conjugating enzyme E2 J1)
- HACL2 (2-hydroxyacyl-CoA lyase 2)
- MED29 (mediator complex subunit 29)
- PCDH1 (protocadherin 1)
- AMMECR1L (AMMECR1 like)
- SIDT2 (SID1 transmembrane family member 2)
- ITCH (itchy E3 ubiquitin protein ligase)
- TRAF4 (TNF receptor associated factor 4)
- ZNF385A (zinc finger protein 385A)
- NAA15 (N-alpha-acetyltransferase 15, NatA auxiliary subunit)
- HNRNPU (heterogeneous nuclear ribonucleoprotein U)
- TSHZ3 (teashirt zinc finger homeobox 3)
- FAM120C (family with sequence similarity 120 member C)
- CCDC6 (coiled-coil domain containing 6)
- DCAF5 (DDB1 and CUL4 associated factor 5)
- ERLIN1 (ER lipid raft associated 1)
- FNIP1 (folliculin interacting protein 1)
- TET3 (tet methylcytosine dioxygenase 3)
- RRP15 (ribosomal RNA processing 15 homolog)
- ZNF148 (zinc finger protein 148)
- METTL8 (methyltransferase 8, tRNA N3-cytidine)
- NAPA (NSF attachment protein alpha)
- AAK1 (AP2 associated kinase 1)
- NSD3 (nuclear receptor binding SET domain protein 3)
- JOSD1 (Josephin domain containing 1)

Gene list: PMC2896697-425939.f1.xls-UP-hsa-mir-635
Study: PMC2896697
